Organism: Homo sapiens
Source: Harmonizome dataset GO Biological Process Annotations
Set type: biological process
Association: gene-biological process associations from curated gene annotations
Measurement: association by literature curation

Genes (8):
DLL4, HDAC5, ITGB1BP1, KLF4, MAP2K5, MMRN2, NOTCH1, PDCD10

Gene set: negative regulation of cell migration involved in sprouting angiogenesis
Any process that decreases the frequency, rate or extent of cell migration involved in sprouting angiogenesis. Cell migration involved in sprouting angiogenesis is the orderly movement of endothelial cells into the extracellular matrix in order to form new blood vessels contributing to the process of sprouting angiogenesis. (Gene Ontology, GO_0090051)
Link: http://amigo.geneontology.org/amigo/term/GO:0090051
